ES5
Homo sapiens, Enrichr library DepMap CRISPR GeneDependency CellLines 2023

Set type: genes whose CRISPR knockout reduces the fitness of a cancer cell line
Resource: https://depmap.org/

Genes (547):
LGALS9, C11orf91, RNF168, CNPY2, FOXM1, CSNK2A3, TSPYL5, WSB1, PTGER3, VPS4A, DPY30, AIFM1, IGF1R, CXXC1, ARL4D, FIBCD1, PTAR1, TOR2A, ASIC1, MPP3, FAAP24, EPC2, PARL, DDX19A, ARID1A,
YME1L1, FAF2, VWA8, KRT8, CENPP, C17orf58, MTHFD2, SMARCA4, ARL2BP, MT1F, CHTF8, MED10, BAZ1B, ADSS2, STOML2, PARP1, PHF23, NFKBIE, SLC29A2, CENPO, RER1, XRCC2, RTTN, LRP1, KBTBD2,
TWNK, ARF6, NDUFS2, RHOF, HNRNPA1L2, ITGAV, SUMO2, TEDC1, ABCD1, YWHAZ, SVBP, POT1, SLFNL1, SOS1, THOC6, SLC2A1, ZFC3H1, TRMT61A, UBE2H, ATP13A1, ELAVL1, RANBP3, SGPP1, KLHL11, FOXK1,
LAGE3, BRD2, ASS1, FURIN, TRNAU1AP, SLC25A22, VPS16, CCNC, NDUFB1, SPIDR, EARS2, SEPHS2, STAMBP, UBA6, RRN3, PITRM1, ANKRD36, RBM10, SRSF9, EXOC8, PREX1, GFM1, IREB2, MRPL17, WDR26,
KCNH2, FARS2, MCEE, UROS, ITPK1, KRT31, BCL11B, H3-3B, CWC25, PC, DCP2, ITGB5, STAG1, MAPRE1, VPS53, PDSS1, BCL9, TOX4, GLRX5, G6PD, LCE2C, EPOP, CYC1, COG6, CLPB,
ARHGEF5, STRC, ZNHIT1, FANCC, PRR12, HK2, USP17L10, BNC1, FANCM, CASC3, SETD2, UBE2T, SAMD4B, CHTOP, SFR1, ENSA, LSM12, ATP23, SLC4A5, EEFSEC, DNAJA1, NFRKB, REV3L, RPS10, POLE3,
RRAGA, TAF5L, SLX4, WDR48, BRCA1, CENPX, ATRX, USP1, USE1, ZFR, LENG1, ZSWIM8, MICOS10, FERMT2, NMNAT1, CPOX, CYP27B1, SLC16A1, FASN, RPL6, IRS2, APH1A, SRRD, MRTFA, TIE1,
TDP2, MAD1L1, PGAP6, METTL1, HUS1, SMCHD1, TRMT6, AVPR1A, TMEM97, GET4, FANCF, SAP130, TACC3, LTF, MRPL9, NDUFS1, CAMLG, CEP55, RPL36A, H2AC7, KRT79, MIOS, NFE2L3, MTRR, SLC25A38,
NOX5, PTTG1, EEF1A1, BRCA2, MRPS28, RPS2, ALOX5, SNRPA, ISCA1, KCNC1, CEPT1, ATIC, CCDC43, PCYT2, DHODH, METTL5, NUDT16L1, AGPS, DICER1, RFK, CC2D1A, COG7, LARP4, SAR1A, COA5,
HSF1, CDC25A, UMPS, HOXD13, PDCD6IP, AHCYL1, MORF4L1, NR2C2AP, TRIP13, MED19, DPH1, PCED1B, DNAJB6, TKT, DOCK7, SMG1, RAB10, ATXN7L3, ATP5MC1, RICTOR, ATXN2, WDR70, SORL1, COX6C, FANCE,
H3-4, NAA30, UBE2Z, ZC3H13, DNLZ, SUCLG1, REST, LENG8, RPL7L1, PIGS, RPL15, ZRANB2, CTC1, FOXC2, TWF1, NRDC, P3H4, PFAS, SINHCAF, KRTAP10-9, TUBD1, GATAD1, CENPF, AARS2, HEXIM1,
TBX1, MED13L, RPIA, INTS4, RNF19A, SACK1D, RBPJL, SPRR1B, BARD1, NAAA, NDUFA6, RILP, SEPSECS, FANCL, RBM15, TUBE1, ATP5ME, COASY, MBTPS2, PI4KB, LAMTOR4, DNAJC19, CARM1, MATR3, HNRNPA1,
NPM1, CHMP4A, SLC25A28, COG2, CCNT1, ZNF710, TMEM11, SDF2L1, ASH2L, CHMP2B, MTHFD1, RFWD3, TXNRD1, CHTF18, FANCI, C17orf75, H3C11, PIM3, GOT2, ACSL4, ATXN10, COA6, ZEB2, SUCLA2, UBAP2L,
NAF1, MRE11, STRIP1, MYBL2, PCNX3, DPPA3, HOXA9, TPRKB, FANCA, GGTLC1, RNF123, ADAMTSL4, SCAF1, RABIF, KPNA2, TXNDC17, LIAS, FH, TAF13, RAD51B, CIT, DROSHA, KIFBP, RPL13A, GLRX3,
FAM50A, NAMPT, SLC39A10, PIK3CA, MTR, UBR5, ELOF1, NDUFB4, CLTCL1, FPGS, CIP2A, DPY19L2, KNTC1, SH3BP5L, EDC4, RPE65, FANCD2, METTL17, UNC50, DAXX, EIF3L, ABHD17A, ARID5A, ZNF622, YWHAG,
FBXO42, TPK1, IGF2BP1, FLII, POLG, SDHB, SNRPD3, RPL21, UBE3D, ITGB7, CKS2, MEPE, CDIN1, PPA2, DHX40, SAMHD1, H2BC26, RPL35A, TEKT4, STUB1, ZBTB2, GTF2I, TOMM70, C9orf78, CCDC6,
VCF2, COG4, CCDC47, CDCA2, ABCA4, MICOS13, RANBP1, SUB1, ZNF791, NPB, SLC38A2, MBTD1, GPI, MIMS1, PRPF39, FAAP100, SRRM2, RNASEH2A, EIF3K, KIF14, EFR3A, NAA35, OLFML3, CORO6, IDI1,
THAP3, KDM8, ABHD11, RPL23A, NDUFA2, COQ2, CD276, DLST, CITED4, WDR59, AJM1, THAP5, UBE4B, TEN1, LIN54, EP300, NDE1, UBE2J2, HNRNPR, ATMIN, GLS, SELENOW, ARF1, VPS29, SLC25A19,
H1-2, GCN1, CUL2, PRDM10, SLC25A41, NAA38, MYO1H, OTUD5, SDHAF2, LRCH3, PHF12, EHMT2, ADH5, HAO2, GCSH, NGLY1, RPSA, ADAMTS3, CAD, ABRAXAS1, NIPBL, PDCL, UTP14A, KCND3, DDX1,
SAFB, CSNK2A1, H2AC25, SMARCC1, TMX2, SOX30, TSEN34, CPD, LCE1F, EPC1, EMC1, STN1, HNRNPA2B1, KCTD10, FCGR1A, ZNF468, ARID2, YTHDF2, SETDB1, MED7, IPPK, COX11, ZNF285, RHBDF1, WDR36,
SSBP3, UGCG, MLX, BCL2, MXRA7, PLEKHM1, ZFP36L2, CC2D1B, TAF6L, RSPH9, ZNF469, MYG1, JPH4, TAF11, CITED2, GART, MPRIP, LIMD2, SPAG5, NOSIP, USP24, FLI1, DLK1, UBALD2, PSTK,
FBXO11, CHKA, LST1, ATP2C1, WDR73, LIG1, BTAF1, STT3A, SP1, MAPKAP1, BAP1, CEACAM6, CDV3, ZBTB39, POLE4, LEMD3, IMMT, KRTAP9-6, GPR20, MOGS, STEEP1, CNTN1
